Organism: Homo sapiens
Source: ChEA3 tissue library, colon
Content: genes co-expressed with the factor in samples of this tissue

Co-expressed genes (300):
SYN2, ENOX1, TMEM151A, MAGEA3, LHX2, GSTM3P1, MAGEA2, SLC35F3, RAB38, DIRAS1, GNB3, LVRN, HS6ST2, GTSF1, ART5, RP11-168A11.4, MPP2, MTX3, CSAG3, ARL14EPL, PLAC8L1, NALF2, MEIOSIN, MAGEB2, M1AP,
SIX4, RP11-451F20.1, CUTC, AACSP1, RASGEF1A, KRT32, TERF2, RP11-21I4.3, ABHD10, HOXC9, SLC10A4, DOCK3, B4GALNT1, OR51B4, PACSIN1, CHD5, LRIT3, GABRQ, CACNA1B, SHOX2, TFAP2E, NKX6-1, RPRD1A, PDP1, FRAS1,
USP39, WASF1, GFY, RABEPK, GAPDHP22, KCNIP3, YBX3, RAB3IL1, RADX, CATSPER3, AKAP12, HBE1, SLC27A6, LMX1B, PRAME, PABIR2, QSER1, SRP68, IRX6, MCC, CLGN, MKX, RP11-381E24.1, CCDC124, CIBAR1,
PNPLA5, GRIN2C, RRH, NKX2-8, RNF182, ANKRD19P, PLCD4, SCN4A, ANP32E, LAPTM4B, FRMD5, LUC7L3, ARHGAP29, UNC13A, PPP1R1C, FTLP12, TNNT1, SYTL3, GOLGA8K, DCBLD2, HFM1, ATP2A1, OTX1, KCND1, GJC1,
JMJD6, RASGEF1C, POLR3G, BLMH, ZKSCAN8, AC073415.2, ASIP, TAF9P3, HEATR6, AC004383.3, LPAR3, SOX12, SPINDOC, PWWP3B, ANKRD40, HLTF, GKAP1, CFAP61, ARHGEF10, RAC3, OLFM2, DNAAF3, RP5-882O7.1, TEX36, CCDC136,
MAPT, MYH15, ELFN2, ERRFI1, XAB2, AIRIM, RNF2, RP11-365F18.6, SAE1, TMEM221, TRIM9, SAFB, RP11-11A9.1, DDX46, RUMY4, TECTA, TLCD5, ASIC1, CGB2, SLC9B2, BTRC, UBE2O, ARPC4-TTLL3, GREB1L, RGS6,
RP11-490K7.4, CUEDC2, AL022345.10, FAM234B, DPY19L2P5, EIF5B, SEC23IP, UBFD1, NPTXR, POLR2KP1, ZC3H13, GNAI1, ADAM11, BAG2, PTPRS, NAE1, DCAF1, RP11-258C19.4, GBX1, TANC2, AP3S1, ANP32B, ITPRIPL1, AC026954.6, E2F7,
NKX1-2, DBN1, AOC2, R3HDM1, TXNRD3, MAGEA13P, OR51AB1P, TWNK, CSAG4, CAND2, RP11-551L14.7, KIF18B, AL022345.7, PSMC3IP, HUWE1, ONECUT3, DRC4, C16orf46, CHURC1-FNTB, HSP90AB1, RBMXL2, QRICH2, RP11-38J22.2, PPRC1, FUBP3,
ACTR5, DRP2, KCNJ12, CCDC178, PRRT4, PHLDB2, CPNE7, NUP188, CHD4, KCNH3, HOXC13, RP11-927P21.7, TICRR, CHORDC1, KHSRPP1, CIP2A, G2E3, SYNGR3, RBM20, ARHGEF19, UTP4, AQP7P2, NT5C3B, KHDC1L, GCM2,
MTHFD1L, NAF1, ANKRD13B, CRLF1, TIAM1, TOP1MT, ANKRD11, SHISA8, RP11-460N20.7, CTD-2318O12.1, TIAL1, CYP24A1, AC017079.3, MTNAP1, CCNYL2, SYT3, RANP4, C18orf54, GABRD, AQP7P3, CSAG2, DDX24, COPS2, WNT16, PSD,
FASN, MTF2, FBXL16, WNT10B, TAFA3, BCORL1, SMARCC1, TAS2R6P, EME1, EIF2B4, IRX4, CCDC102A, CCNJ, PDE1A, FAAHP1, RP11-281P11.1, THOC5, AC114776.1, RBAK-RBAKDN, GPAT2, TSPAN5, PARP2, KITLG, KNOP1P3, AMZ2,
GCSH, PROSER2, NUP93, WNT8B, AC002985.3, CBX1, PRPF8, AP1S3, SULT4A1, PAICS, MKI67, GCNT1P1, SACS, TRIM28, RPS6KB1, USP31, RALYL, HMSD, ZP3RP, DNMT1, ISYNA1, LRRC23, MED13L, NCAPH2, RP11-15K19.2

Transcription factor: ZNF385B (zinc finger protein 385B)
